Organism: Danio rerio
Source: ZFIN single-gene phenotypes, by affected structure or process
Aspect: biological process

Genes whose perturbation gives this phenotype (3):
- atp6v1aa (ATPase H+ transporting V1 subunit Aa): (disrupted) AB + MO1-atp6v1aa ZDB-PUB-070212-26; (decreased occurrence) WT + MO1-atp6v1aa ZDB-PUB-191220-6
- esrra (estrogen related receptor alpha): (decreased occurrence) AB + MO5-esrra ZDB-PUB-160226-5
- nr3c1 (nuclear receptor subfamily 3, group C, member 1 (glucocorticoid receptor)): (disrupted) WT + MO2-nr3c1 ZDB-PUB-131218-2

Further genes annotated to more specific terms (2):
- dmxl2 (Dmx like 2)
- pck1 (phosphoenolpyruvate carboxykinase 1 (soluble))

Phenotype: proton transmembrane transport
The directed movement of a proton across a membrane.
Identifier: GO:1902600
Synonyms: hydrogen ion transmembrane transport; hydrogen transmembrane transport
Parent terms: is a monoatomic cation transmembrane transport
Child terms with annotated genes: energy coupled proton transmembrane transport, against electrochemical gradient (1); synaptic vesicle lumen acidification (1); proton export across plasma membrane (1)
